Organism: Mus musculus
Source: Gene Ontology annotations
Aspect: biological process
Evidence codes: IEA electronic annotation; IGI genetic interaction; IMP mutant phenotype; ISO sequence orthology

Genes annotated directly (5):
- Tcf7 (transcription factor 7, T cell specific): acts upstream of or within, IGI with Tcf7l2 PMID:15057272
- Hoxd13 (homeobox D13): involved in, ISO; IEA
- Dact1 (dishevelled-binding antagonist of beta-catenin 1): involved in, IMP PMID:20145239
- Hoxa13 (homeobox A13): involved in, ISO; IEA
- Tcf7l2 (transcription factor 7 like 2, T cell specific, HMG box): acts upstream of or within, IGI with Tcf7 PMID:15057272

GO term: embryonic hindgut morphogenesis
The process in which the anatomical structures of the hindgut are generated and organized, during the embryonic phase.
Identifier: GO:0048619
Parent terms: is a embryonic morphogenesis; part of hindgut morphogenesis
